Hirschsprung's disease
Caenorhabditis elegans, Alliance of Genome Resources disease annotations

A megacolon that is characterized by a blockage of the large intestine due to improper muscle movement in the bowel.

Identifier: DOID:10487
Synonyms: aganglionic megacolon; colonic aganglionosis; congenital intestinal aganglionosis; congenital megacolon; Hirschsprung disease; Hirschsprungs disease
Parent terms: is a megacolon; is a Digestive System Abnormalities
Child terms with annotated genes: Mowat-Wilson syndrome (1); cartilage-hair hypoplasia (1)
Evidence codes: IEA electronic annotation

Associated genes (24):
- C35A11.4 (Major facilitator superfamily (MFS) profile domain-containing protein): marker via orthology, IEA based on SLC2A1 (Hsa)
- unc-64 (Syntaxin-1A homolog): implicated via orthology, IEA based on STX1A (Hsa)
- F13B12.2 (Major facilitator superfamily (MFS) profile domain-containing protein): marker via orthology, IEA based on SLC2A1 (Hsa)
- F53H8.3 (Major facilitator superfamily (MFS) profile domain-containing protein): marker via orthology, IEA based on SLC2A1 (Hsa)
- ace-3 (Carboxylic ester hydrolase): marker via orthology, IEA based on ACHE (Hsa)
- K08F9.1 (Major facilitator superfamily (MFS) profile domain-containing protein): marker via orthology, IEA based on SLC2A1 (Hsa)
- pink-1 (Serine/threonine-protein kinase pink-1, mitochondrial): implicated via orthology, IEA based on Pink1 (Dme)
- F59F5.3 (Protein kinase domain-containing protein): marker via orthology, IEA based on KIT (Hsa)
- let-23 (Receptor tyrosine-protein kinase let-23;receptor protein-tyrosine kinase): implicated via orthology, IEA based on Erbb2 (Mmu)
- wrt-6 (Warthog protein 6 N-product): implicated via orthology, IEA based on SHH (Hsa)
- wrt-1 (Warthog protein 1 N-product): implicated via orthology, IEA based on SHH (Hsa)
- pat-3 (Integrin beta pat-3): implicated via orthology, IEA based on Itgb1 (Mmu)
- fdgt-1 (Facilitated glucose transporter protein 1): marker via orthology, IEA based on SLC2A1 (Hsa)
- wrt-7 (Warthog protein 1): implicated via orthology, IEA based on Ihh (Mmu), SHH (Hsa)
- ace-4 (Carboxylic ester hydrolase): marker via orthology, IEA based on ACHE (Hsa)
- wrt-4 (Warthog protein 4 N-product): implicated via orthology, IEA based on Ihh (Mmu), SHH (Hsa)
- R09B5.11 (Facilitated glucose transporter homolog): marker via orthology, IEA based on SLC2A1 (Hsa)
- gst-23 (Glutathione S-transferase): implicated via orthology, IEA based on GSTM1 (Hsa)
- wrt-8 (Warthog protein 8 N-product): implicated via orthology, IEA based on SHH (Hsa)
- zag-1 (Zinc finger E-box-binding homeobox protein zag-1): implicated via orthology, IEA based on ZEB2 (Hsa)
- cest-2.3 (Carboxylesterase type B domain-containing protein): marker via orthology, IEA based on ACHE (Hsa)
- gst-10 (Glutathione S-transferase P 10;glutathione transferase): implicated via orthology, IEA based on GSTM1 (Hsa)
- ace-1 (Acetylcholinesterase 1): marker via orthology, IEA based on ACHE (Hsa)
- hog-1 (HintN domain-containing protein): implicated via orthology, IEA based on Ihh (Mmu)

Further genes annotated to more specific terms (1):
- mrpr-1 (ncRNA)
